Organism: Homo sapiens
Source: Harmonizome dataset Reactome Pathways 2024
Set type: pathway
Association: protein-pathway associations from curated pathways
Measurement: association by literature curation

Genes (53):
PLEKHA2 MTMR1 PLEKHA4 PIP5K1C INPP5D BMX INPPL1 PTEN PIK3C2A OCRL PIK3C2B INPP4A PIK3C2G MTMR14 PLEKHA8 PI4K2A PLEKHA1 PIK3CG PIP5K1A PIK3R1 ARF1 PTPN13 PIK3CB PLEKHA3 MTMR9
INPP4B MTMR3 SYNJ1 MTMR2 MTM1 PIK3R3 PIK3R2 INPP5K RAB5A PIK3R5 PIK3CA PI4K2B RAB14 PIP5K1B RAB4A PLEKHA6 INPP5J PLEKHA5 SBF2 MTMR6 PIP4K2A MTMR8 SYNJ2 PIK3CD RUFY1
PIP4K2C PIK3R6 PIP4K2B

Set: Synthesis of PIPs at the plasma membrane
Link: https://reactome.org/PathwayBrowser/#/R-HSA-1660499
